Relations of Homo sapiens CPE in curated interaction databases, through Pathway Commons

CPE interacts with B3GALT5 (BioGRID) [PMID 33961781]; BAGE2 (BioGRID) [PMID 33961781]; BDNF (HPRD) [PMID 15664176]; BRICD5 (BioGRID) [PMID 33961781]; CCK (HPRD) [PMID 9275097]; CEACAM8 (BioGRID) [PMID 33961781]; CHD3 (IntAct/BioGRID/HPRD) [PMID 16169070]; CNTNAP2 (BioGRID) [PMID 19166515]; CSTL1 (BioGRID) [PMID 33961781]; DHFR2 (BioGRID) [PMID 33961781]; ESR2 (BioGRID) [PMID 29509190]; FARP1 (HPRD) [PMID 16169070]; GAST (HPRD) [PMID 9369230]; GCG (HPRD) [PMID 11375130]; GIP (BioGRID) [PMID 33961781]; GPIHBP1 (BioGRID) [PMID 33961781]; GPM6A (BioGRID) [PMID 33961781]; GTF3C1 (IntAct/BioGRID/HPRD) [PMID 16169070]; HYOU1 (BioGRID) [PMID 33961781]; INS (HPRD) [PMID 10966857]; LLCFC1 (BioGRID) [PMID 33961781]; LRIF1 (BioGRID/HPRD) [PMID 16169070]; MAPT (IntAct) [PMID 35063084]; MED31 (IntAct/BioGRID/HPRD) [PMID 16169070]; NTS (HPRD) [PMID 8770919].
CPE interacts with NUFIP1 (IntAct/BioGRID) [PMID 26186194, 28514442]; PATE1 (BioGRID) [PMID 33961781]; PECR (BioGRID) [PMID 33961781]; PMCH (HPRD) [PMID 8770919]; POLA2 (IntAct/BioGRID) [PMID 16169070]; POLDIP2 (IntAct/BioGRID/HPRD) [PMID 16169070]; PRKAA1 (IntAct/BioGRID) [PMID 20368287]; PRNP (IntAct/BioGRID) [PMID 29791485]; PROK2 (BioGRID) [PMID 33961781]; PSEN1 (IntAct) [PMID 32814053]; PSG1 (IntAct/BioGRID) [PMID 28514442]; PSG8 (IntAct/BioGRID) [PMID 28514442, 33961781]; PSMC3 (BioGRID) [PMID 35271311]; RIF1 (IntAct) [PMID 16169070]; RLN1 (BioGRID) [PMID 33961781]; RNASE13 (IntAct/BioGRID) [PMID 26186194, 28514442]; ROBO2 (IntAct/BioGRID/HPRD) [PMID 16169070]; RPA1 (IntAct/BioGRID/HPRD) [PMID 16169070]; SCGB1D1 (IntAct/BioGRID) [PMID 28514442, 33961781]; SERPINB11 (IntAct/BioGRID) [PMID 26186194, 28514442, 33961781]; SIAE (IntAct/BioGRID) [PMID 26186194, 28514442]; SLAMF1 (IntAct/BioGRID) [PMID 28514442]; ST14 (BioGRID) [PMID 33961781]; TAFA2 (BioGRID) [PMID 33961781]; TFAP2A (IntAct) [PMID 24835590].
CPE interacts with TMEM87A (BioGRID) [PMID 33961781]; TMPRSS13 (BioGRID) [PMID 33961781]; TRH (HPRD) [PMID 12270926]; TTC28 (BioGRID) [PMID 33961781]; UGGT2 (BioGRID) [PMID 33961781]; UTP14A (IntAct/BioGRID/HPRD) [PMID 16169070].